Organism: Mus musculus
Source: Mouse Genome Informatics, Mammalian Phenotype annotations of single-gene genotypes

Genes whose perturbation gives this phenotype (33):
- Tmem258 (transmembrane protein 258): Tmem258<tm1.1(KOMP)Vlcg>/Tmem258<+> PMID:27974209
- Tcf7l2 (transcription factor 7 like 2, T cell specific, HMG box): Tcf7l2<tm1.1(EGFP/cre)Mrc>/Tcf7l2<tm1.1(EGFP/cre)Mrc> PMID:21383188; Tcf7l2<tm2.2Mrc>/Tcf7l2<tm2.2Mrc> PMID:21383188
- Myc (Myc proto-oncogene, bHLH transcription factor): Myc<tm1.1Itl>/Myc<tm1.1Itl> PMID:22826434
- Muc2 (mucin 2): Muc2<tm1Avel>/Muc2<tm1Avel> PMID:11872843; Muc2<wnn>/Muc2<wnn> PMID:18318598; Muc2<eey>/Muc2<eey> PMID:18318598
- Epcam (epithelial cell adhesion molecule): Epcam<tm1.2Msiv>/Epcam<tm1.2Msiv> PMID:24337010
- Misp (mitotic spindle positioning): Misp<em2Nsas>/Misp<em2Nsas> PMID:36596561
- Lncucc1: Lncucc1<em1Bwu>/Lncucc1<em1Bwu> PMID:33055157
- Cldn15 (claudin 15): Cldn15<tm1Sats>/Cldn15<tm1Sats> PMID:18242218
- Esr2 (estrogen receptor 2 (beta)): Esr2<tm1Unc>/Esr2<tm1Unc> PMID:16477031
- Fads1 (fatty acid desaturase 1): Fads1<Gt(IST11525H2)Tigm>/Fads1<Gt(IST11525H2)Tigm> PMID:22534642; Fads1<Gt(IST11525H2)Tigm>/Fads1<+> PMID:22534642
- Itgb4 (integrin beta 4): Itgb4<tm1Fgg>/Itgb4<tm1Fgg> PMID:9670011
- Vipr1 (vasoactive intestinal peptide receptor 1): Vipr1<tm1Msod>/Vipr1<tm1Msod> PMID:21697765
- Mir139 (microRNA 139): Mir139<em1Jwli>/Mir139<em1Jwli> PMID:27022656
- Sav1 (salvador family WW domain containing 1): Sav1<tm1Dlim>/Sav1<tm1Dlim> PMID:18369314
- Slc24a3 (solute carrier family 24 (sodium/potassium/calcium exchanger), member 3): Slc24a3<em#Ebje>/Slc24a3<em#Ebje> PMID:33807999
- Dnajc27 (DnaJ heat shock protein family (Hsp40) member C27): Dnajc27<Gt(OST374030)Lex>/Dnajc27<Gt(OST374030)Lex> PMID:24746703
- Fpr2 (formyl peptide receptor 2): Fpr2<tm1.2Jimw>/Fpr2<tm1.2Jimw> PMID:23454745
- Tmpo (thymopoietin): Tmpo<tm1.1Foi>/Tmpo<tm1.1Foi> PMID:18849980
- Hprt1 (hypoxanthine phosphoribosyltransferase 1): Hprt1<tm1(CAG-NRIP1)Vcls>/Hprt1<+> PMID:24667635; Hprt1<tm1(CAG-NRIP1)Vcls>/Y PMID:24667635
- Nrip1 (nuclear receptor interacting protein 1): Nrip1<tm1Mpk>/Nrip1<tm1Mpk> PMID:24667635
- Cdhr5 (cadherin-related family member 5): Cdhr5<tm1Lex>/Cdhr5<tm1Lex> PMID:33188295
- Adam17 (a disintegrin and metallopeptidase domain 17): Adam17<tm1.1Srj>/Adam17<tm1.1Srj> PMID:20603312
- Nlrp6 (NLR family, pyrin domain containing 6): Nlrp6<tm1Macha>/Nlrp6<tm1Macha> PMID:21593405
- Thra (thyroid hormone receptor alpha): Thra<tm3Jas>/Thra<tm3Jas> PMID:11416151; Thra<tm2Jas>/Thra<tm2Jas> PMID:11416151; Thra<tm1Jas>/Thra<tm1Jas> PMID:11416151; 2 more
- Tlr4 (toll-like receptor 4): Tlr4<tm1.1Djh>/Tlr4<tm1.1Djh> PMID:19786028
- Vsig4 (V-set and immunoglobulin domain containing 4): Vsig4<tm1Gne>/Vsig4<tm1Gne> PMID:30662948
- Gatm (glycine amidinotransferase (L-arginine:glycine amidinotransferase)): Gatm<em1Btlr>/Gatm<em1Btlr> PMID:28137860
- Terc (telomerase RNA component): Terc<tm1Rdp>/Terc<tm1Rdp> PMID:17785530
- B3gnt6 (UDP-GlcNAc:betaGal beta-1,3-N-acetylglucosaminyltransferase 6): B3gnt6<tm1Lx>/B3gnt6<tm1Lx> PMID:17517967
- Apc (APC, WNT signaling pathway regulator): Apc<Min>/Apc<+> PMID:17332369; Apc<tm1.1Klne>/Apc<tm1.1Klne> PMID:21996741; Apc<Min>/Apc<tm1.1Klne> PMID:21996741
- Muc13 (mucin 13, epithelial transmembrane): Muc13<tm1.1Mamg>/Muc13<tm1.1Mamg> PMID:21636645
- Map3k8 (mitogen-activated protein kinase kinase kinase 8): Map3k8<tm1.2Gkl>/Map3k8<tm1.2Gkl> PMID:23064365
- Guca2a (guanylate cyclase activator 2a (guanylin)): Guca2a<tm1.1Mcoh>/Guca2a<tm1.1Mcoh> PMID:12466132

Phenotype: abnormal enterocyte proliferation
anomaly in the ability of the enterocyte cell population to undergo expansion by cell division
Identifier: MP:0008883
Synonyms: abnormal intestinal cell proliferation; abnormal intestinal epithelial cell proliferation
Parent terms: is a abnormal cell proliferation; is a abnormal enterocyte physiology
